microRNA set: SPRYD4
Species: Homo sapiens
Database: miEAA, miRTarBase mature

microRNAs (88):
hsa-let-7b-5p, hsa-let-7d-5p, hsa-miR-1262, hsa-miR-1304-5p, hsa-miR-141-3p, hsa-miR-1827, hsa-miR-196a-5p, hsa-miR-200a-3p, hsa-miR-219a-2-3p, hsa-miR-219b-3p, hsa-miR-25-3p, hsa-miR-3120-5p, hsa-miR-3145-3p, hsa-miR-32-5p, hsa-miR-320a-3p, hsa-miR-363-3p, hsa-miR-3664-5p, hsa-miR-367-3p, hsa-miR-3672, hsa-miR-371a-5p, hsa-miR-371b-5p, hsa-miR-372-5p, hsa-miR-373-5p, hsa-miR-3927-3p, hsa-miR-3973,
hsa-miR-4252, hsa-miR-433-3p, hsa-miR-4477b, hsa-miR-4522, hsa-miR-4680-3p, hsa-miR-4701-3p, hsa-miR-4751, hsa-miR-4793-3p, hsa-miR-4797-5p, hsa-miR-508-5p, hsa-miR-510-5p, hsa-miR-542-3p, hsa-miR-548a-5p, hsa-miR-548ab, hsa-miR-548ad-5p, hsa-miR-548ae-5p, hsa-miR-548ag, hsa-miR-548ai, hsa-miR-548ak, hsa-miR-548am-5p, hsa-miR-548ap-5p, hsa-miR-548aq-5p, hsa-miR-548ar-5p, hsa-miR-548as-5p, hsa-miR-548au-5p,
hsa-miR-548ay-5p, hsa-miR-548b-5p, hsa-miR-548ba, hsa-miR-548bb-5p, hsa-miR-548c-5p, hsa-miR-548d-5p, hsa-miR-548h-5p, hsa-miR-548i, hsa-miR-548j-5p, hsa-miR-548o-5p, hsa-miR-548w, hsa-miR-548y, hsa-miR-5586-3p, hsa-miR-559, hsa-miR-5683, hsa-miR-570-5p, hsa-miR-616-5p, hsa-miR-6510-3p, hsa-miR-6512-3p, hsa-miR-661, hsa-miR-6720-5p, hsa-miR-6736-5p, hsa-miR-6742-3p, hsa-miR-6765-5p, hsa-miR-6776-5p,
hsa-miR-6831-5p, hsa-miR-6847-5p, hsa-miR-6849-3p, hsa-miR-6864-3p, hsa-miR-6888-3p, hsa-miR-711, hsa-miR-759, hsa-miR-766-3p, hsa-miR-7703, hsa-miR-7856-5p, hsa-miR-873-3p, hsa-miR-92a-3p, hsa-miR-92b-3p
